Organism: Mus musculus
Source: miEAA, miRPathDB GO Biological process mature

microRNAs (4):
- mmu-miR-1948-3p
- mmu-miR-466b-5p
- mmu-miR-466c-5p
- mmu-miR-466o-5p

microRNA set: positive regulation of phosphorylation
